Organism: Homo sapiens
Source: Gene Ontology annotations
Aspect: biological process
Evidence codes: IEA electronic annotation; IMP mutant phenotype

Genes annotated directly (2):
- TOP2B (DNA topoisomerase II beta): involved in, IMP PMID:16712776; IEA
- TOP2A (DNA topoisomerase II alpha): involved in, IMP PMID:16712776; IEA

GO term: positive regulation of single stranded viral RNA replication via double stranded DNA intermediate
Any process that activates or increases the frequency, rate or extent of retroviral genome replication.
Identifier: GO:0045870
Synonyms: positive regulation of retroviral genome replication; up regulation of retroviral genome replication; up-regulation of retroviral genome replication; upregulation of retroviral genome replication
Parent terms: is a positive regulation of viral genome replication; is a regulation of single stranded viral RNA replication via double stranded DNA intermediate; is a positive regulation of RNA biosynthetic process
Regulates: positively regulates single stranded viral RNA replication via double stranded DNA intermediate
